# YBX3 K562 (part 1 of 2)

Organism: Homo sapiens
Source: ENCODE eCLIP, as collected in the RBP Gene Set Collection v1.0
Content: genes whose RNA carries reproducible eCLIP peaks of the protein in the named cell line

Bound RNAs (4414):
H3C10, ELOF1, CNST, MRPS24, POP7, RFC4, POLR2D, TOP1MT, HIRIP3, TNFAIP2, LAP3, DAGLB, RAB11A, COPS8, YARS1, PLBD2, FHOD1, RPS6, SIRT3, LIG3, HBE1, OST4, PLPBP, BAG6, CCNB1,
PIAS4, UBE3A, UBL4A, RNASEH2A, MLF2, GLUD1, CRK, PLOD3, HNRNPUL1, XPO4, PEDS1, MAGEA12, CT45A10, MS4A3, UBE2Q1, MAP1A, LONP1, BRCA1, FOXK1, MAK16, NAT10, KLHL12, TBPL1, AGL, AAMP,
UBE2E1, RAC3, RPS19, MZT2A, VPS35L, ELF2, GNB1, SLC37A4, PA2G4, PDCD6IP, GOSR2, RAB35, FYTTD1, MAD2L2, LRPAP1, XAB2, CD81, CREB3L2, IDH2, AP3S1, GLRX5, MRPL55, ATP5MC2, FAM114A2, RPAP1,
EIF3B, MATK, ESRRA, TFE3, CUL4A, HM13, ROCK1, AZIN1, ZNF33B, SCAF4, HTATIP2, AGFG1, GNAI2, MICAL2, RPL21, CHERP, HK2, ARHGAP11A-SCG5, RPS7P1, KCNH2, MRPL43, NCKAP1, ARL6IP6, RPL36AP37, VPS37D,
COX7A2L, OIP5, SNX6, GABARAP, C18orf21, INPP5F, SAR1A, ZNF628, HARS1, RB1CC1, SENP2, C1QBP, CYBRD1, ADARB1, CAPZA2, VPS54, PRPF38B, CENPN, MELK, KDELR1, C19orf48P, NBEAL1, USP48, KRT10-AS1, NEK7,
ADAM10, LETM1, PSMB7, CHPT1, PEBP1, GSE1, MAGEC2, NUP43, RTRAF, STOML2, INTS2, UCA1, VTA1, BAX, LRFN4, CTDSPL2, SVBP, SPECC1L, DERL1, PSPH, GMNN, CALCOCO2, NUP62, MFAP1, LDLR,
TAOK3, CNP, MCM7, NUP50, TMEM106C, ADIPOR2, LUC7L2, ANKRD39, MTHFS, COPS2, SEMA7A, TIMM8A, GBF1, NOP53, MRFAP1, CENPE, FLNC, ESD, DNM1L, UNC5C, MACROH2A1, VRK3, ARHGEF12, CIB2, PRSS21,
RPP21, MICB, ARAF, NDUFC2, PSMD4, EBP, YOD1, TTLL12, C22orf39, PCGF5, ITPR3, TMBIM1, FGFR3, AHNAK, SMARCD2, UXT, USP10, DERPC, RAD54L, PSMC5, ORC5, LINC00662, DNAJC11, UFM1, GRAMD4,
BCL7B, NCAPD2, LINC02980, HMGA1, TMEM14C, RPS29, UBE2S, P4HA1, LTBP4, TTL, H3C7, EIF4A1, NPC2, ADAM15, THSD8, MLH1, SORT1, CSNK1D, HINT3, CFL1, PSMD3, GOLGA7, MRPL37, APC, TOMM22,
RPL17-C18orf32, GHITM, THUMPD3, RPL5, EVL, SPG11, TAPBP, CYSTM1, MRPS35, MIEF1, RAB24, AP1M1, VARS1, TOMM20, IARS2, MARS1, CCM2, CENPH, ATP5MG, ZNF770, JAK2, RNF181, RGS10, BLOC1S1, MRPL40,
TEX2, PDCD6, RPS2P53, KRT10, AUP1, FHL3, PHF5A, RO60, TMEM63B, SENP7, PFDN1, CDC45, TAB3, CMBL, ZDHHC4, TMEM245, ABO, ARFGAP2, VRK2, EIF3M, SHKBP1, PPP4R3B, NDUFS1, ATP1A1, UQCC3,
SCAMP2, QSER1, ACACA, SEC63, ELP5, BACC1, HAPSTR1, RPL39, DDX21, FAM3A, SLC17A5, EXOC7, EIF4A1P2, CCDC57, KPNB1, BLOC1S6, GPN3, KGD4, NUDT9, AMBRA1, APAF1, HOXB7, PRPF19, BCOR, UBE2A,
DCUN1D5, PNPLA4, GSR, UBE2J1, PPIF, THAP12, PDCD2, XXYLT1, PGRMC1, TBX18, SMDT1, RPS6KA3, CTR9, AP2A1, NSMCE2, UMPS, PPP3R1, HAX1, TGFBR1, GALNT7, HSD17B12, HIGD1A, RBL2, BSCL2, NME4,
UBE2B, SLC44A2, IMMT, PPP1R14C, NOP10, AREL1, TRIP12, HSP90AB1, RINT1, PDLIM5, HMGB2, PRMT7, THOC6, CYFIP1, PTBP3, SLC39A7, TXNIP, PSMD2, EIF3D, CEP350, EMC4, MRPS15, STAM, CISH, NCAPH,
YIPF3, CEBPG, DYM, PINX1, ERGIC1, CLIP1, RCE1, RIOK1, DNASE2, ANKRD27, CPD, TIMM50, SAMM50, DCAF13, RPLP1, EIF3E, ADI1, CERS2, DNAJC21, PMM1, UBR3, SLC2A3, SF3B1, RPL9, MICOS10-NBL1,
RAD51, COMT, DFFA, SRP68, SLC43A3, PIP5K1B, IGFBP4, RFESD, MTFP1, OXSR1, DEF6, NMT1, PEDS1-UBE2V1, C3orf38, NDC1, RTL8C, GPI, MAN2A2, MDC1, INTS7, TASOR, S100PBP, SEMA6B, GET1, TMEM97,
FAM234A, SMARCA4, SND1, PPP1R15B, H2AC11, IPO9, KDM3B, WDR1, SFT2D1, URI1, MTFR1L, PSME3, PIH1D1, RHOBTB3, CDC14A, NOPCHAP1, ANKRD28, UBE2D3, CAP1, METTL9, TAF7, ABL2, PRRC1, ELP6, DESI1,
WDR73, F12, TMPO, ZNF808, WDR55, IFT52, FARSA, TAF12, STON2, SIMC1, HMG20B, TRIM28, NCOR2, ELAC2, KLHDC3, ALAS2, TMT1A, FOXM1, TSC22D2, RPL12P16, UQCR11, TXNL4A, RETREG3, OTUD5, SART3,
AKIRIN2, UBA52, PTEN, GCAT, HSD17B11, RPL37, IPO11, ANAPC16, MGME1, CCDC142, RNASEH2B, INIP, NBAS, MRPL36, CYCS, SFXN4, B4GALT3, C5orf22, KIF23, CNBP, FAAP100, HECTD4, ZNF562, ARL2, AP3M1,
PKP4, TMEM214, EIF2B1, PITRM1, BRD7, DDX23, ATP6V0C, LBR, REPIN1, FKBP5, PRDX6, ARHGAP21, GET1-SH3BGR, ANKRD13C-DT, SYS1-DBNDD2, SEC61A1, HAUS7, PPP2R2A, HADH, ARL15, H4C1, KIF15, RPL10P16, PPP2CA, ALDH9A1,
CHMP1A, NDUFS5, DYRK1A, NOC3L, PPM1G, CTCFL, FUS, DTL, POGZ, TRAPPC10, TRMT10C, AMZ2, INPPL1, GALNT5, HSDL2, PSMA7, TRIM24, CUL3, TRAPPC3, H2AC4, MYADM, RMDN3, SLK, RBM10, KYAT1,
KAT7, AP3B1, DNAJC4, TNFSF9, PHTF2, DCAF1, POU2F1, ARL4A, EIF2B5, MRPL2, CEP192, PPP1R42, AMOTL1, COPS3, MYD88, NIFK, MACF1, TCERG1, MYL4, VEGFB, FAM209A, TRUB2, EEF1E1, MICOS10, ALG3,
TEX10, MRPS26, HMGXB3, MED13L, KDELR2, FERMT3, MAN2B1, GMDS-DT, THOC2, GNPDA1, NCAL1, MFN2, RPL13AP5, BTK, H2BC4, RABL6, CCND2, H2BC7, KCTD20, CCT8, HBBP1, CUL5, RRP12, FGFR4, SAT1,
ATP5F1B, ZMYM2, GTPBP1, TMEM123, AAR2, RNF103-CHMP3, CCNK, ADAMTS14, CTPS1, LDAH, PUSL1, EDC3, ZKSCAN5, ZBTB7B, KNL1, H1-10, YJU2, RRP7A, VDAC1, PPP6C, DCAF11, CDK8, CMAS, RPL27, GFPT1,
MTMR1, BTF3, STK40, PPP1R14B, HHEX, JAGN1, TMUB1, ASXL1, UBE2N, SLC31A1, ARMC6, DLEU1, KLHL26, SBDS, DNAJC9, NDUFC1, LINC01716, OAZ2, WDR5, LAPTM4A, PPARA, COQ8A, REPS1, ADNP2, TUBB,
TLN1, SLC16A1, AIRIM, EMC6, CDC50A, SDC3, AMMECR1, MAN2B2, MARF1, DAZAP1, VPS13A, MRPL24, ARMC1, PFKFB2, UBE3C, AKAP8, SF3B4, RELN, TOPBP1, RPL11P3, MVK, ZNF701, TMED2, UHMK1, TPT1,
CBL, RAB3GAP2, DHX16, SNHG29, PRKAB1, EIF3H, ARHGAP4, MYO1D, CHCHD3, ZNF212, CAPZA1, CMTR1, NPRL3, ECI2, DMXL1, HERC2, PPAT, ATF6, PPP2R2D, DYNC1I2, COX7A2, GRN, DOCK8, MCM5, DYNC1H1,
SPATC1L, CAPN1, SLC35F2, TASOR2, LINC02404, RBCK1, NICOL1, RAE1, ACSL3, FBXW11, ATAD3A, DIAPH1, ADNP, AKIP1, VAPB, KYAT3, WDTC1, PPP4R1, CUTC, KMT2C, TNPO2, DMAC2, PPP1R14A, STK4, SNRPC,
CDR2, ABT1, KDM2B, MAN1A2, MRPS33, ASXL2, MSI2, PTPN12, ATP5PD, CEP57L1, RPS16, HCCS, INTS1, PDCD11, MED8, STAT1, ATP6V1F, SHC1, SCML2, EIF3F, PRKAA1, NAA20, CRKL, LRRC42, H3-3B,
DYNLL2, SLC3A2, PRRC2C, SLC7A1, SSBP4, TIMM22, STAU1, DCXR, TMEM147, PHF19, RTF2, RRM1, SEL1L3, ALKBH7, RSL24D1, SPAG5, ARHGDIA, TOMM40, CHD1L, CDKN3, EPS15, PVT1, EXOSC8, GTSF1, HMGN2,
CCNG1, CDIPT, NCAPG2, GPSM2, CLPTM1L, EMC1, BLOC1S5-TXNDC5, GPN1, HTRA2, PPIL1, ATP5MK, SPIN4, RDH13, PPP2R5E, SPECC1, OBSCN, ATP6V0B, PKN1, CDK2, CPT2, PRG2, SCAF1, PITX1, PRKAR2A, EGLN3,
HERC1, RAB31, E2F6, MTX2, EEF1A1P35, ABCC1, RYBP, THYN1, VASP, BRD2, LIMK1, TFDP2, ATRN, MIDEAS, MAP3K20, TTC9C, UBE2G1, YES1, C11orf68, RAD51D, GATAD2B, NOSTRIN, CLN6, CMC2, PSMB3,
EXOC6, PTPRA, YBX1, CTSH, CCDC59, TOR1AIP2, COX5B, PRKD3, SUPT20H, FEN1, HYOU1, PHC2, AFF1, HSBP1, ALG5, PTOV1, CSNK2A1, AP1G1, OCIAD1, RDH10, MED1, HDDC3, KRT8, ACVR2B, MIR6879,
ISCU, RPLP0, TRIM33, MORN4, OXR1, CTSC, CSE1L, EXOSC10, IFITM1, MRPL20-AS1, CARM1, MAPKAPK3, TMEM256, MIF, UCHL3, CD55, VPS13D, CSTB, APEH, RIMOC1, RAB13, BLTP3A, CBLL1, TROAP, ZNF197,
SNX15, H4C11, SLC25A39, YKT6, PRDX4, TOMM5, ATG12, NXT1, RPL13P12, JARID2, CDC6, B4GALT5, FBRSL1, PRKAR1B, MGA, FBXO5, PRELID1, KMT2D, ARL8A, NOLC1, GAS5, CDT1, AAGAB, UCP2, CNOT3,
SBF1, MAST1, HIBADH, SHARPIN, GTF2I, TMA7, RPL41, VPS51, ATXN2L, SKA1, CTNNBL1, LBHD1, TFPI, NPC1, FTH1, GTF3C5, SF3B6, MTNAP1, ZCRB1, BACH1, ACAT2, UBLCP1, ICMT, BPTF, RPL35A,
EMC3, SIRT2, LRRC47, STN1, F11R, BCKDK, NDUFC2-KCTD14, ECD, SEC61B, SLC25A13, KLF3, COX5A, PHIP, MEX3D, CHTOP, SPEN, PSMC2, ACTR1A, CAMSAP1, GATA2, PNPO, ADAR, UBAP2, TMLHE, SEC23A,
TAF2, PPP1R9B, MLX, SEC24B, MRTO4, CRTAP, PTP4A2, CUL9, ZC3H15, ALDH2, NUP210, GTF3C2, POLDIP2, YWHAQ, TOM1L1, H3-3A, DHRS3, NDUFV1, METTL5, PRADC1, PCBP2-OT1, EMP3, RUSF1, MFF, GAPVD1,
P4HB, COPA, SLC30A5, KLHDC10, RBFOX2, NAPA, CAND1, RNF167, GNB4, NAE1, CAB39, PLEKHM2, PARP16, IDE, TAF10, GTPBP8, DAG1, FHL2, GRK2, HSPB1, USP11, ATAD2, FUCA1, UBFD1, CHMP1B,
RPL18, ARID1A, CCDC124, ANAPC5, NUDT5, GOT2, LRRCC1, RWDD1, MPV17L2, POLR2I, PLCL1, TUBA1B, HDAC1, DOCK11, LRIF1, BCR, C8orf33, DDX42, ZDHHC2, TMX2, FOXK2, SMCHD1, OSBPL8, AP2S1, LCMT1,
TFDP1, AHCYL1, ZHX1, MIR3605, RPS17, RPS11, NDUFA9, SENP3-EIF4A1, B2M, ATP6AP1, CHEK2, PHF3, NPAT, AGBL5, SNTB2, PPRC1, RNF208, FAM153CP, G6PD, TBC1D23, API5, SLC25A24, SNCG, IK, KPNA6,
SDF2L1, FMC1-LUC7L2, NDUFB4, H2AC16, CNOT6L, CPSF7, CLINT1, ZDHHC5, STARD8, USP3, PNPLA2, HSPG2, SEC16A, TRAK1, NCOA6, EEF1A1, DDX54, ARHGAP19-SLIT1, NSMCE1, TUFM, HIC2, CTSD, BANF1, DHX37, MRI1,
CST3, CBX2, LIX1L, MORC3, SLC6A8, ZEB2, GPATCH8, GTF3A, NUB1, RPS27A, SNAPC5, ANP32B, ZDHHC14, ATF7IP2, DUS1L, EIF2D, DNAJA3, PSMG2, COG5, CEP170, DEDD2, ETS2, HBG2, CAPRIN1, MRPL30,
RSU1, SYNGAP1, DHRS7, RPL19, AK2, NUMBL, VPS26A, TAF4B, STXBP5, DSTN, PRR14L, LINC01278, EDF1, POMGNT2, ADSL, ATP13A1, RFC3, LSS, NSD1, FECH, TRIP13, PTPN11, DCP2, MRPS2, ABHD5,
BCAN-AS2, APEX1, DIS3, H2AC17, H1-3, MKNK2, TSPAN13, CSNK1A1, YIPF2, PIGS, TRIB3, POMK, ORC4, SSBP2, GLE1, SYNGR2, LRRC20, EEF1E1-BLOC1S5, ATP5PB, H2BC17, ZER1, JUND, HBQ1, CMIP, PRKCB,
PROS1, EP300, CHCHD10, EP400, DARS1, ZNF511, PRMT2IP, SCD, PWP1, MCL1, CFAP251, ANKHD1, PSMD10, HACD3, POLR2H, LYRM4, GTF3C3, ICAM2, NDST1, XK, EEIG2, RPA3, MAGED1, ARRB2, CLSPN,
VCL, TRAP1, NHERF2, MALSU1, GNL2, FAM78A, NUDT16L1, RPS2P46, CHMP4B, NAP1L1, DARS2, PPP2R5D, RTCA, NFIL3, SLC39A8, MTREX, ABCB6, TULP3, GNG5, ZMYM4, GYS1, DAP, SLC1A5, ZHX1-C8orf76, NSMF,
FGF13, EEF1A1P10, DPM3, EEF1B2, CALM1, UBA3, SMIM20, RHNO1, WDR45, SLC7A8, NPM3, DNAJC16, TIMCC, MBOAT2, UBE2L6, NT5DC1, PRKAR1A, LINGO1, LRRC57, SCAF11, CAPN15, MCRIP2, GRAP2, SLC7A11, MIR6721,
TFG, ACSF3, MARVELD1, TXNL1, MARCHF6, AMFR, ZBTB7A, MKLN1, MOB1A, FBXO22, CIP2A, SNHG5, MGAT1, AAAS, SBNO1, ACSS2, ECSIT, ATXN7L3, TMEM33, HTT, RC3H2, DAPK3, POP5, SERINC3, MRPL34,
PROSER3, PDXP, PTPMT1, TM7SF2, ATF6B, KIDINS220, TGM2, CSAG4, CDC20, ITPRIP, UQCRH, RPL36AP13, ASF1A, ACO2, DLAT, PYURF, ZFP36L2, TOR3A, BLMH, STAG2, RPS27AP16, MYBL2, LARS1, HINT1, AGAP1,
CCT3, CCT4, SPTLC2, CORO2A, LMO2, SNX5, WASF2, TIMM13, THRAP3, GPAA1, ARRDC3, LRP8, PIP4K2A, YWHAB, DHX33, PFKP, ZFP36L1, PTPN7, HADHA, CS, EEF1A1P11, CPSF4, COG2, KIFAP3, PDCD10,
POM121, TOX4, RAN, CDK5, WASF1, DLK1, NOL11, CIB1, VAT1, LPCAT1, HNRNPAB, EIF5B, TBC1D22A, HNRNPLL, ZNF280B, PLCG1, SAMD8, PCGF2, ACOT7, MXD3, RNASEH1, H3C4, ACAA2, DDX59, ALDH1A2,
ACTMAP, NDUFS8, CIAO1, MAP3K7, SYS1, PRKCSH, NOP14, PARK7, SNX27, NIPAL3, PPP5C, ZNF8, NAA10, ELMOD2, MAP3K4, AGPAT2, CPSF1, MRPL15, EEF1D, CDK12, ELK1, ZKSCAN1, WARS1, SLC6A6, SFSWAP,
RAP1GAP, RPL24, ARCN1, NOB1, TTF1, MME, NRGN, FAM174C, PDCD5, NACA, CHCHD4, RER1, P4HA2, USB1, SURF2, AGAP3, NOP56, VPS52, WDR41, KDM2A, SLC25A11, ARRB1, PRR13, Y_RNA, PSAT1,
H3C12, MCM2, TYK2, CARHSP1, DCAF12, FTSJ1, RPL34, MED30, CENPX, CNIH4, FURIN, DMD, SNU13, CALM3, CLK3, CDC34, SLC2A1, GPS2, CUL7, MAGT1, PRPS1, NUP188, MRPL58, ERLIN1, EEF1A1P4,
CD47, H2BC11, BCL2L12, PCNP, SEC22C, NAPG, ASL, GNB1L, CSMD1, NXT2, HERPUD2, BIVM-ERCC5, PSME2, RPS20, CYB5R1, UBAP2L, RTEL1, COA1, GNA13, RANBP2, PCBP4, ATPAF1, UBR4, SMAP2, GSPT1,
TMSB10, VDAC2P5, ZNF217, PLEC, DCAF16, MAGEA3, NKIRAS2, DHCR24, SRSF9, SSR3, RCN2, NFE2L1, TIMELESS, RPL23, MIMS2, HMGB2P1, CLNS1A, SPC24, MRPL9, RPP38, PAICS, GRK6, REST, SLC25A21, MLST8,
SRCAP, ANGPT1, ROCK2, SF3B3, ZNF7, ZMYND8, OAT, LRP10, RPN1, DDX39B, MTFR2, KLF1, TRANK1, BROX, MAP3K5, RPS2, TREX2, ATG5, H4C2, BMS1, ITFG1, WIPI2, MAT2B, ETFA, TBC1D13,
SYNGR3, VAMP3, SDE2, AKAP19, KEAP1, STEAP3, BMI1, ZNF316, PRPF8, ZNF277, KNTC1, ALDH18A1, RNPS1, PANK3, XBP1, BBX, FAF1, GALNT12, NR3C1, PIK3CG, STARD3NL, AHCY, ALKBH5, RPL24P4, S100A1,
FASTKD4, IMPACT, H2BC21, CFD, SMG5, MARCHF7, DCAF15, FAT1, ZNF629, H3C1, HEPH, SYMPK, CCNB2, FLII, IDH1, FKBP2, RNPEPL1, TSKU, SKP1P2, SURF1, PLD3, LRRC41, SIDT2, SP1, GNB2,
EML4, SCAMP4, STRBP, INO80, KLHL18, ILRUN, ENTREP3, ARID3A, BCCIP, MRPS7, KHDRBS1, FAM168B, SMAD3, CD52, CCHCR1, TJP1, GMPR, BABAM1, POLD2, EFTUD2, GTF2A2, NCR3LG1, ZYX, PPP1R7, UQCC2,
MYL6, WDR70, TMEM109, NUP214, ATF7, PRDX3, CCDC91, SNF8, PTPN9, TMEM50A, IGBP1, MEF2C, HMGCR, FADS1, CMTM3, GTF3C1, COL4A2, SEMA4C, MRPS22, CALR, SLC25A38, SPECC1L-ADORA2A, MRPL3, ZNHIT3, RREB1,
DDX5, HSPA14, LAMTOR5, MRPL16, OLA1, MTRFR, PCM1, RAB7A, UBE2V1, WIZ, WDR48, RPS28P7, TPRKB, AVL9, CPPED1, NME2, ANKRD23, CCT7, LDAF1, PNCK, IGF2BP2, TMEM69, RNH1, DPH1, ATP5F1D,
CHST2, TOMM40L, CYTOR, ITM2C, TAF9, GRB10, WIPF3, USP16, CPNE1, COPG1, PPP4R2, ERP44, TIMM21, UTP18, ELOVL5, MAP2K7, ABHD14A-ACY1, MDH2, SFMBT2, SELENOM, METTL26, GDI1, PIKFYVE, TMEM120A, SMC3,
H2AC13, SLC38A2, TM9SF2, STT3A, OR51B5, TBC1D5, EIF4A2, RPS21, MBTPS1, CSNK1G2, TNS1, GRSF1, BRPF3, CD2AP, CCDC88A, SH3GL1, RIDA, EXOC3, CEBPZ, DDI2, COPS5, COX6B1, F2R, SOCS2, MYB,
LMAN1, UBTF, BRD4, KIF5B, EPB41, NUP107, VPS53, SRPK1, USP19, APIP, RPL17, LANCL1, SARAF, MAF1, SPHK1, GNA12, RPL36AL, NOL7, AEN, NME1-NME2, PIK3R4, RNASEK-C17orf49, MATR3, PLCD1, MCRS1,
FUBP1, CRNDE, STAT5B, NDUFB9, SRF, TBP, ZNF675, H2AC15, TMEM237, BTBD2, DPH3, GLIS2, CDK1, LINC00963, BTBD1, POLR2E, CMPK1, ORAI1, ZNF292, RAI14, KCNJ15, LIN54, TSR1, RBPJ, GFUS,
CSNK1E, MGST3, SPART, NDUFA10, TNFAIP1, MKI67, AKAP17A, TAF15, GAK, ZNF644, GALK1, MAP3K11, GLG1, TAOK2, BLTP3B, ST6GALNAC4, RNY3P8, CHCHD6, SNHG32, HELZ, BCAP29, HOMER1, INTS11, RPL14, SQLE,
AGPS, PCNA, RRM2, PHB2, MLXIP, FBXL12, ECI1, UHRF2, RPS5, RPS3, PAK1IP1, TGFB1, MCM6, FYB1, PRCC, NCAM2, MDM2, TBC1D14, MTMR2, HDAC6, FLOT1, AMD1, NDUFB10, ARL10, GSTK1,
MND1, GDE1, DMTN, C15orf61, DCTN2, HSD17B10, RNPEP, NPLOC4, MRPL11, PPP1R11, COX17, ZNF124, SIAH2, CNKSR3, RAP1B, FBH1, RANGAP1, TGFBR3, HBD, WDR18, PGM2, NASP, ABI1, ATP6V1D, AGRN,
RALB, PIN1, KIF1C, EPHX2, RPRD2, RBM18, PDAP1, IMP4, PHF10, PYGL, NUP93, PLIN2, NFS1, URB1, PHF2P2, OIP5-AS1, PDCD6-AHRR, PRELID3B, FAM53B, FKBP3, CNN2, MORF4L2, TBC1D7, EHMT2, KNOP1,
DCTD, BRI3, H3C2, NMU, MYDGF, ATP6V1E1, NT5C3B, SF3A3, RPS13, NBR1, RPL32P16, GPD2, UBBP4, ST20-MTHFS, CFAP97, FAH, CIAO2B, RPL36, TSC1, JADE1, NIT2, SH3GLB1, CCNA2, APOBEC3C, POLR2C,
ERCC2, ATP5MF, BZW2, IL10RB, PPIP5K2, WNK4, NET1, PDPR, PRC1, TEX261, EMC10, MRFAP1L1, SAE1, SAP30BP, JPT1, MTPN, TTC3, RPL11, LIPE-AS1, KDM5B, C11orf98, SLC39A14, HSPBP1, DROSHA, SMIM29,
GSS, SH3BGRL, TOP6BL, NFATC3, GUCD1, ERCC1, PPHLN1, PDHX, BNIP1, TPK1, RPS14, RBM27, RRP1B, NUDT22, KLF11, STK11, CDK16, S100A11, ADAMTSL4, EHMT1, SF3A2, UQCRQ, ST3GAL3, RPAIN, PTCD1,
STRAP, HBG1, POLR3D, AGPAT1, PFKFB4, NDUFA7, SLC12A6, THOC5, POLL, YIF1A, PIEZO1, TRA2A, CHKA, ADD2, PRR3, CCDC117, KLHDC8B, RRM2B, LPIN2, ZFYVE9, LDHA, DVL2, BOLA3, CNOT10, MARK4,
BICD1, RFXANK, IFRD2, GSTP1, ATXN2, INTS13, SHPRH, DUSP7, KIF2A, DYNC2I2, NCBP1, ZUP1, SUZ12, LSM4, AFG3L2, PUF60, MLF1, PPIE, CXXC5, SNRPD1, POGK, SPCS1, RBIS, CPNE3, RIPK2,
LTV1, EIF4G1, SMARCE1, RAB8A, OPN3, FBXW2, HMBS, TOB2, MDN1, RIF1, DCK, NT5C2, CAMKK2, ARPIN-AP3S2, PRPS2, FUNDC2, DSG2, DGCR2, SPAG7, AMHR2, DIP2B, SEPTIN9, INTS9, SIGIRR, HMG20A,
ACTR2, SNHG16, C9orf78, CSDE1, NARS1, PCSK6, KDM5A, KLHL27, SLC26A5, SPATS2, MIR3667HG, REXO2, THEM6, CTSZ, DHX40, HNRNPUL2-BSCL2, ZCCHC7, B3GALNT2, SMYD3, NOC2L, KIF14, POT1-AS1, ANO6, GNAS, WWP2,
IDH3G, SURF4, COPE, PDZD8, WDR36, DIPK1B, SPTA1, POR, DNAJC5, WBP2, CACUL1, IKZF1, DYNLL1, WDR3, COG4, ERBIN, VIM, GPBP1, PCBD1, PSMA5, POLR1A, SLC38A5, RPN2, BLM, CCDC43,
DUS4L-BCAP29, STXBP1, BRIX1, MTHFD1L, HNRNPU, FANCE, ACBD6, RFC1, COMMD2, APH1A, NELFA, DCP1A, ZNF90, CNOT6, CREG1, LAPTM4B, SPTSSA, VPS33B, FAM162A, HILPDA, RPS6KB2, NFXL1, TIMM8B, EIF2B4, TMC6,
DVL1, ATXN10, DOT1L, SPOP, EMC7, MRPL57, EEF1A1P12, EEF1A2, EEF1GP1, BIRC5, SUCLG2, ALMS1, RCOR1, RNF114, YDJC, PAM16, USP9X, TIMMDC1, IFNAR2-IL10RB, RAD23A, SKP1, GLO1, LETMD1, RPL32, NRDC,
SMC6, USP42, ZMIZ1, CDC42SE2, ZNF317, PSMB4, USP1, RAB5A, PPFIA1, TRIM58, SMAP1, UBE2H, RPL18AP3, POLR3C, UBE4B, TXNDC16, CA5BP1, TMEM106B, PLIN3, ARV1, MRPL48, MPV17, DAXX, STK16, TUBA1C,
FKBP8, PABPC1, EIF1, EIF5A2, PCNX3, PACS1, LRRC28, SACK1D, MAP2K2, MRPS27, YIPF4, LINC01610, GUF1, SELENOF, ARL6IP5, NUP98, NCOA2, CDC42EP1, MRPL10, EIF3G, PPID, NDUFA3, UGP2, ABCE1, TMEM259,
ANXA1, PPP1R8, KRT18, CTNND1, PRIM1, UBE2M, NEU1, RPS9, DR1, AGO4, C12orf57, BYSL, BZW1, SMARCB1, PLD6, NECTIN2, RNF5, BSG, SEC24C, CWF19L1, GFM2, MRPS21, SLC41A3, HCFC1, ENSA,
PHF6, H2AC7, CENPF, SEC31A, SNX17, NAMPT, CD37, TTC4, POLR3A, BNIP3L, LRRC8B, TRIM27, TMEM141, ORMDL2, EXO1, SLC35A4, NFX1, IGF2R, KARS1, HMGB1, OSBPL3, STRN, NF1, MED15, SNRPD2,
PLXNA1, GANAB, STIL, PLEKHA2, CD320, PTDSS1, CCNY, HDHD2, TM9SF4, MED20, RBBP7, FNTA, SLC30A1, HDDC2, NUTF2, DMXL2, HIVEP1, CHID1, PSMA2, GALE, VMA22, TPX2, KIF13A, ARHGAP6, AKT2,
ZWINT, MOB1B, SENP3, USF1, PDLIM4, ATP6V1G1, FAR1, SOD2, HDGFL2, PPP2R5C, HEATR6, GART, CAD, PGAP2, TM9SF3, RPL22, SARS1, PBK, QARS1, KIAA0040, SETDB1, UBE4A, RLF, NDUFA6, RNF41,
TMSB4X, JADE3, RPS10P28, ARPC2, SACS, JPT2, TFRC, HK1, NCAPD3, WRAP73, NUP153, COPZ1, UFD1, PUM2, MRPL33, SECISBP2L, MAPK9, MAP1LC3B, RRAS2, NUP42, CSNK2B, NAA35, RSF1, RAF1, RBAK-RBAKDN,
PBRM1, HNRNPF, ATP6V1G2-DDX39B, PABIR3, HMGXB4, MAP4K4, ADGRE5, CCDC137, HAT1, UBA1, EEF2, SKI, RPL4P5, SRD5A3, NEK6, TES, AIP, RPS8, ATF7-NPFF, SLC25A32, TRA2B, TPM4, SORD, RTN4IP1, NSFL1C
